# AP-3 adaptor complex

Organism: Candida tropicalis MYA-3404
Source: Gene Ontology annotations
Aspect: cellular component
Evidence codes: IEA electronic annotation

A heterotetrameric AP-type membrane coat adaptor complex that consists of beta3, delta, mu3 and sigma3 subunits and is found associated with endosomal membranes. AP-3 does not appear to associate with clathrin in all organisms. In at least humans, the AP-3 complex can be heterogeneric due to the existence of multiple subunit isoforms encoded by different genes (beta3A and beta3B, mu3A and mu3B, and sigma3A and sigma3B).

Genes annotated directly (1):
- CTRG_00479 (uncharacterized protein): part of, IEA

Identifier: GO:0030123
Parent terms: is a AP-type membrane coat adaptor complex
